Gene set: Tungiasis
Species: Homo sapiens
Database: Enrichr library Rare Diseases AutoRIF ARCHS4 Predictions
Set type: genes associated with a disease
Resource: https://amp.pharm.mssm.edu/geneshot/

Genes (200):
RAB35, DDX54, E2F1, MRPL12, SLC27A4, ISY1-RAB43, DPRX, EEF2, USP5, CCAR2, AP3D1, ZNF598, SURF4, DOT1L, TRAF7, SDF4, BOK, PYCR1, CNOT3, ATAD3A, CARM1, CLPTM1, GAA, BAG6, EIF3C,
PRKCSH, TMEM259, XAB2, RRBP1, MYBBP1A, PRRC2A, ANAPC2, SBF1, PPP6R1, KDM5C, ISOC2, SPSB1, TPD52L2, AKT1S1, SBNO2, LRP5, ALDH4A1, INCENP, FLII, NELFB, SRRT, DCAF15, SLC39A14, TRIP10, RCVRN,
NOC2L, VCP, ADIPOR2, TMED9, ARFGAP1, SUPT6H, GNB2, EIF4G1, ACTN4, PCNX3, PCYT2, USP19, TRMT61A, GCN1, PHRF1, KHSRP, ADAM15, AHCY, NACC1, TM9SF4, APH1A, SCYL1, DUS1L, EHD1, SKIC2,
PPIF, RPTOR, TICAM1, SUPT5H, EPOP, SCAF1, COPG1, PC, PRPF8, SLC1A5, RANGAP1, NECTIN2, STRN4, PES1, LRRC59, NFKB2, SMG5, PTBP1, TRAP1, GNAT1, HNRNPUL1, NUCB1, SRC, LMNB2, ATXN2L,
NDOR1, CAPN1, TNIP1, SEC24C, B4GALT5, ATG9A, GANAB, PIEZO1, POLRMT, SNX9, CDC37, EIF3B, CENPB, SART1, NCLN, INTS1, PIM3, NOP9, ABCC1, P4HB, CSNK1G2, RAVER1, GTF2H4, CHERP, ATP13A1,
PDIA4, MYO1C, PRPF19, AKT1, HM13, SEC16A, ZDHHC5, NUP188, TMEM63B, HDLBP, OGFR, TRIM28, HNRNPL, GTF3C1, IER3, CCDC71, SND1, SGTA, SLC3A2, WDR5, SEC61A1, SZRD1, COASY, RAB1B, EPHX1,
EIF4H, POM121, MOGS, ANKRD52, HIRA, UPF1, TAOK2, PKM, SMPD4, PPP5C, DHX37, SENP3, RPN1, ERF, TRIM25, VARS1, LONP1, HGS, CMTR1, GAK, PNPLA6, TUFM, SLC4A2, RTEL1, PI16,
SEPTIN9, U2AF2, SLC39A7, TKT, HMGXB3, PFKFB3, IRAK1, NPLOC4, STIP1, GRINA, PSMD3, CLUH, BLTP2, AARS1, INF2, NOL6, SHMT2, HYOU1, REXO1, SMARCD2, KLF16, PTPA, ADRM1, GATAD2A, BSG
